PMC6731276 F1
Homo sapiens, Enrichr library PFOCR Pathways 2023

Study: PMC6731276
Set type: genes read from a pathway figure of a published paper
Resource: https://pfocr.wikipathways.org/

Genes (23):
HRH2, PDE4C, GNG7, HTR6, GNB4, PDE4D, PDE3B, VIP, GNB2, ADCY7, CALCRL, MC2R, ADRB1, ADCY4, POMC, GNG2, PDE1B, APC, CALCA, CALCB, LHB, MC4R, PTGIR
